Organism: Homo sapiens
Source: Harmonizome dataset DGIdb Drug Targets 2026
Set type: drug
Association: protein-drug associations by data aggregation and curation
Measurement: association by data aggregation

Genes (1):
NFE2L2

Set: BITERTANOL
A diastereoisomeric mixture composed of the enantiomeric pair (1R,2S)- and (1S,2R)-bitertanol in a 4:1 ratio with the enantiomeric pair (1R,2R)- and (1S,2S)-bitertanol. A fungicide used to control a range of diseases including scab, powder mildew, rusts and blackspot. It is moderately toxic to most animal and insect species but is non-toxic to honeybees. (Chemical Entities of Biological Interest Ontology, CHEBI_3130)
Link: https://dgidb.org/results?searchType=drug&searchTerms=BITERTANOL
